Disease: nephronophthisis 19
Species: Mus musculus
Database: Alliance of Genome Resources disease annotations
Description: A nephronophthisis that has material basis in homozygous or compound heterozygous mutation in the DCDC2 gene on chromosome 6p22.
Identifier: DOID:0111126
Synonyms: NPHP19
Parent terms: is a nephronophthisis
Evidence codes: IEA electronic annotation

Associated genes (1):
- Dcdc2a (doublecortin domain containing 2a): implicated via orthology, IEA based on DCDC2 (Hsa)
